# dopamine biosynthetic process from tyrosine

Organism: Caenorhabditis elegans
Source: Gene Ontology annotations
Aspect: biological process
Evidence codes: IBA biological aspect of ancestor; IDA direct assay; IMP mutant phenotype

The chemical reactions and pathways resulting in the formation of dopamine (3,4-dihydroxyphenylethylamine) from L-tyrosine, via the metabolic precursor 3,4-dihydroxy-L-phenylalanine (L-dopa). Dopamine is a catecholamine neurotransmitter and a metabolic precursor of norepinephrine and epinephrine.

Genes annotated directly (3):
- bas-1 (Aromatic-L-amino-acid decarboxylase): involved in, IDA PMID:15287963
- cat-2 (Biopterin-dependent aromatic amino acid hydroxylase family profile domain-containing protein;Tyrosine 3-monooxygenase): involved in, IMP PMID:14739932; IBA
- cat-4 (GTP cyclohydrolase 1): involved in, IMP PMID:14739932

Identifier: GO:0006585
Synonyms: dopamine anabolism from tyrosine; dopamine formation from tyrosine; dopamine synthesis from tyrosine
Parent terms: is a dopamine biosynthetic process
